GO term: monodictyphenone metabolic process
Species: Aspergillus nidulans FGSC A4
Database: Gene Ontology annotations
Description: The chemical reactions and pathways involving monodictyphenone.
Identifier: GO:1900813
Synonyms: monodictyphenone metabolism
Parent terms: is a phenol-containing compound metabolic process; is a secondary metabolic process; is a carboxylic acid metabolic process; is a ketone metabolic process; is a benzene-containing compound metabolic process
Child terms with annotated genes: monodictyphenone biosynthetic process (9)
Aspect: biological process
Evidence codes: IMP mutant phenotype

Genes annotated directly (1):
- mdpG: acts upstream of or within, IMP PMID:21658102

Further genes annotated to more specific terms (8):
- mdpD
- mdpB
- mdpK
- mdpF
- mdpL
- orsA
- stcA
- mdpE
